Organism: Sus scrofa
Source: Gene Ontology annotations
Aspect: molecular function
Evidence codes: IBA biological aspect of ancestor; IEA electronic annotation

Genes annotated directly (1):
- UIMC1 (ubiquitin interaction motif containing 1): enables, IBA; IEA

Genes annotated directly: enables, IEA (5):
- RNF169 (ring finger protein 169)
- TP53BP1 (tumor protein p53 binding protein 1)
- DNAJC2 (DnaJ heat shock protein family (Hsp40) member C2)
- USP15 (ubiquitin specific peptidase 15)
- JARID2 (jumonji and AT-rich interaction domain containing 2)

GO term: ubiquitin-modified histone reader activity
A histone reader that recognizes a histone bearing a ubiquinated lysine residue.
Identifier: GO:0061649
Synonyms: ubiquitin modification-dependent histone binding
Parent terms: is a ubiquitin-modified protein reader activity; is a histone reader activity
